PMC6547541-13059 2019 1713 MOESM2 ESM.xlsx-Deg DN-Unnamed 38
Homo sapiens, Enrichr library Rummagene signatures

Study: PMC6547541
Set type: gene sets mined from supplementary tables of open-access papers
Resource: https://rummagene.com/

Labelled down (10):
- PIWIL2 (piwi like RNA-mediated gene silencing 2)
- RBPJ (recombination signal binding protein for immunoglobulin kappa J region)
- PLA2G1B (phospholipase A2 group IB)
- ZNF444 (zinc finger protein 444)
- SAMHD1 (SAM and HD domain containing deoxynucleoside triphosphate triphosphohydrolase 1)
- OTX1 (orthodenticle homeobox 1)
- SIRT6 (sirtuin 6)
- TOB2 (transducer of ERBB2, 2)
- UBXN2A (UBX domain protein 2A)
- NPAS2 (neuronal PAS domain protein 2)
